sensory system development
Mus musculus, Gene Ontology annotations

The process whose specific outcome is the progression of a sensory system over time from its formation to the mature structure.

Identifier: GO:0048880
Parent terms: is a system development; is a animal gross anatomical part developmental process
Child terms with annotated genes: lateral line system development (3); visual system development (463); somatic sensory system development (2)
Aspect: biological process
Further genes annotated only to more specific terms: 468
Evidence codes: IMP mutant phenotype

Genes annotated directly (2):
- Isl1 (ISL1 transcription factor, LIM/homeodomain): involved in, IMP PMID:18849985
- Pou4f1 (POU domain, class 4, transcription factor 1): involved in, IMP PMID:20096094
